Organism: Homo sapiens
Source: Human Phenotype Ontology gene annotations

Genes with this phenotype in their diseases (1):
- FLNA (filamin A): frontometaphyseal dysplasia 1 (OMIM:305620)

Phenotype: Partial fusion of tarsals
Identifier: HP:0008097
Parent terms: is a Tarsal synostosis
